Organism: Danio rerio
Source: Alliance of Genome Resources disease annotations
Evidence codes: IEA electronic annotation

Associated genes (1):
- cast (calpastatin): implicated via orthology, IEA based on CAST (Hsa)

Disease: PLACK syndrome
An skin disease characterized by peeling skin in association with leukonychia, acral punctate keratoses, cheilitis, and knuckle pads that has material basis in homozygous mutation in the CAST gene on chromosome 5q15.
Identifier: DOID:0070526
Synonyms: CAST-RELATED CONDITION; PEELING SKIN-LEUKONUCHIA-ACRAL PUNCTATE KERATOSES-CHEILITIS-KNUCKLE PADS SYNDROME; peeling skin with leukonychia, acral punctate keratoses, cheilitis, and knuckle pads; PLACK
Parent terms: is a peeling skin syndrome; is a keratosis; is a cheilitis; is a Leukonychia Totalis
